Organism: Gallus gallus
Source: Gene Ontology annotations
Aspect: biological process
Evidence codes: IBA biological aspect of ancestor; IDA direct assay; IEA electronic annotation; IMP mutant phenotype; ISA sequence alignment; ISS sequence or structural similarity

Genes annotated directly (7):
- ANXA6 (annexin A6): involved in, IMP PMID:22984583
- ATVR1 (serine/threonine-protein kinase receptor): involved in, ISA PMID:10885742
- CTNNA2 (catenin alpha 2): involved in, IMP PMID:24882712
- NELL2 (neural EGFL like 2): involved in, IDA PMID:15183717
- PHACTR4 (phosphatase and actin regulator 4): involved in, IBA; IEA; ISS
- SOX10 (SRY-box 10): involved in, IBA; IEA
- SOX9 (SRY-box 9): involved in, IMP PMID:23382206

Genes annotated directly: involved in, IBA (4):
- NRP1 (neuropilin 1)
- RADIL (Rap associating with DIL domain)
- SEMA3C (semaphorin 3C)
- SEMA3D (semaphorin 3D)

Genes annotated directly: involved in, IEA (4):
- SOX8 (SRY-box 8)
- ERBB4 (erb-b2 receptor tyrosine kinase 4)
- GFAP (glial fibrillary acidic protein)
- FN1 (fibronectin 1)

Further genes annotated to more specific terms (5):
- CDC42 (cell division cycle 42)
- NRP2 (neuropilin 2)
- PHOX2B (paired like homeobox 2b)
- SEMA3A (semaphorin 3A)
- SEMA3F (semaphorin 3F)

GO term: neural crest cell migration
The characteristic movement of cells from the dorsal ridge of the neural tube to a variety of locations in a vertebrate embryo.
Identifier: GO:0001755
Parent terms: is a mesenchymal cell migration; part of neural crest cell development
Child terms with annotated genes: cardiac neural crest cell migration involved in outflow tract morphogenesis (1); trunk neural crest cell migration (1); neural crest cell migration involved in autonomic nervous system development (5)
